microRNA set: Cholesterol metabolism
Species: Homo sapiens
Database: miEAA, KEGG mature

microRNAs (880):
hsa-miR-548am-3p, hsa-miR-6501-5p, hsa-miR-212-3p, hsa-miR-186-5p, hsa-miR-6511a-5p, hsa-miR-4722-3p, hsa-miR-6845-5p, hsa-miR-4709-3p, hsa-miR-7977, hsa-miR-6514-3p, hsa-miR-200b-5p, hsa-miR-152-3p, hsa-miR-4668-3p, hsa-miR-450b-5p, hsa-miR-1248, hsa-miR-4253, hsa-miR-6801-3p, hsa-miR-101-3p, hsa-miR-6873-3p, hsa-miR-4325, hsa-miR-589-3p, hsa-miR-4747-5p, hsa-miR-6829-5p, hsa-miR-4538, hsa-miR-4510,
hsa-miR-6720-3p, hsa-miR-670-3p, hsa-miR-4278, hsa-miR-4287, hsa-miR-4704-3p, hsa-miR-548bb-5p, hsa-miR-3658, hsa-miR-6758-5p, hsa-miR-4708-3p, hsa-miR-5739, hsa-miR-885-5p, hsa-miR-924, hsa-miR-4455, hsa-miR-6811-3p, hsa-miR-5196-5p, hsa-miR-548j-3p, hsa-miR-6741-5p, hsa-miR-27b-3p, hsa-miR-4418, hsa-miR-6884-5p, hsa-miR-4802-5p, hsa-miR-10a-5p, hsa-miR-6852-3p, hsa-miR-149-3p, hsa-miR-4763-3p,
hsa-miR-7975, hsa-miR-7155-5p, hsa-miR-4280, hsa-miR-301b-3p, hsa-miR-25-3p, hsa-miR-2276-3p, hsa-miR-6862-3p, hsa-miR-454-3p, hsa-miR-221-3p, hsa-miR-3665, hsa-miR-6778-5p, hsa-miR-4424, hsa-miR-6507-3p, hsa-miR-6515-5p, hsa-miR-3922-3p, hsa-miR-138-5p, hsa-miR-32-5p, hsa-miR-2467-3p, hsa-miR-3974, hsa-miR-6511b-5p, hsa-miR-4262, hsa-miR-185-5p, hsa-miR-3613-3p, hsa-miR-6750-3p, hsa-miR-6836-5p,
hsa-miR-33a-5p, hsa-miR-1303, hsa-miR-5197-5p, hsa-miR-6783-3p, hsa-miR-6776-5p, hsa-miR-6824-5p, hsa-miR-4524b-3p, hsa-miR-6817-3p, hsa-miR-4330, hsa-miR-187-5p, hsa-miR-4782-3p, hsa-miR-135a-5p, hsa-miR-150-5p, hsa-miR-4752, hsa-miR-4290, hsa-miR-6742-3p, hsa-miR-27a-3p, hsa-miR-34a-5p, hsa-miR-4698, hsa-miR-3192-5p, hsa-miR-8089, hsa-miR-4724-3p, hsa-miR-564, hsa-miR-6791-3p, hsa-miR-6843-3p,
hsa-miR-4682, hsa-miR-3714, hsa-miR-6789-5p, hsa-miR-186-3p, hsa-miR-218-5p, hsa-miR-216b-5p, hsa-miR-892c-3p, hsa-miR-6893-5p, hsa-miR-92b-3p, hsa-miR-367-3p, hsa-miR-4700-3p, hsa-miR-548aj-5p, hsa-miR-6864-5p, hsa-miR-6811-5p, hsa-miR-5197-3p, hsa-miR-767-5p, hsa-miR-548a-3p, hsa-miR-4267, hsa-miR-30c-5p, hsa-miR-361-5p, hsa-miR-877-3p, hsa-miR-548ar-3p, hsa-miR-512-3p, hsa-miR-4802-3p, hsa-miR-3121-5p,
hsa-miR-138-2-3p, hsa-miR-143-5p, hsa-miR-6821-3p, hsa-miR-1185-2-3p, hsa-miR-4739, hsa-miR-4726-5p, hsa-miR-7113-5p, hsa-miR-3133, hsa-miR-8077, hsa-miR-31-5p, hsa-miR-3909, hsa-miR-4517, hsa-miR-4251, hsa-miR-4772-3p, hsa-miR-2115-3p, hsa-miR-570-3p, hsa-let-7a-3p, hsa-miR-3074-3p, hsa-miR-4433a-3p, hsa-miR-5008-3p, hsa-miR-3689b-3p, hsa-miR-22-3p, hsa-miR-3973, hsa-miR-548s, hsa-miR-4659a-3p,
hsa-miR-3187-5p, hsa-miR-4795-3p, hsa-miR-1289, hsa-miR-4313, hsa-miR-2681-3p, hsa-miR-382-3p, hsa-miR-4716-5p, hsa-miR-527, hsa-miR-874-5p, hsa-miR-4695-3p, hsa-miR-133a-3p, hsa-miR-320a-3p, hsa-miR-922, hsa-miR-615-3p, hsa-miR-641, hsa-miR-613, hsa-miR-29a-3p, hsa-miR-520b-3p, hsa-miR-6085, hsa-miR-7110-3p, hsa-miR-3123, hsa-miR-548o-5p, hsa-miR-548az-5p, hsa-miR-6815-3p, hsa-miR-649,
hsa-miR-101-5p, hsa-miR-5697, hsa-miR-520h, hsa-miR-4649-3p, hsa-miR-539-5p, hsa-miR-5001-5p, hsa-miR-500a-3p, hsa-miR-197-3p, hsa-miR-331-3p, hsa-miR-6737-3p, hsa-miR-519c-3p, hsa-miR-548au-5p, hsa-miR-192-3p, hsa-miR-106a-3p, hsa-miR-802, hsa-miR-1185-1-3p, hsa-miR-3913-3p, hsa-miR-4486, hsa-miR-3666, hsa-miR-1227-3p, hsa-miR-6501-3p, hsa-miR-214-5p, hsa-miR-204-5p, hsa-miR-422a, hsa-miR-7113-3p,
hsa-miR-365b-3p, hsa-miR-5089-5p, hsa-miR-4675, hsa-miR-3663-5p, hsa-miR-193b-3p, hsa-miR-6780b-3p, hsa-miR-548at-5p, hsa-miR-6848-3p, hsa-miR-4696, hsa-miR-4295, hsa-miR-4283, hsa-miR-324-5p, hsa-miR-3132, hsa-miR-1287-3p, hsa-miR-19a-5p, hsa-miR-126-5p, hsa-miR-593-3p, hsa-miR-6807-5p, hsa-miR-6500-3p, hsa-miR-363-3p, hsa-miR-6873-5p, hsa-miR-4534, hsa-miR-30b-3p, hsa-miR-98-5p, hsa-miR-1185-5p,
hsa-miR-1228-3p, hsa-miR-3152-3p, hsa-miR-6869-5p, hsa-miR-548d-5p, hsa-miR-219b-3p, hsa-miR-6867-5p, hsa-miR-6732-3p, hsa-miR-3190-5p, hsa-miR-6779-5p, hsa-let-7b-3p, hsa-miR-8064, hsa-miR-4685-3p, hsa-miR-1247-3p, hsa-miR-6808-5p, hsa-miR-330-3p, hsa-miR-6747-3p, hsa-miR-372-3p, hsa-miR-520e-3p, hsa-miR-6890-3p, hsa-miR-4646-5p, hsa-miR-6736-3p, hsa-miR-192-5p, hsa-miR-106b-5p, hsa-miR-6738-3p, hsa-miR-4293,
hsa-miR-548k, hsa-miR-3116, hsa-miR-542-3p, hsa-miR-6508-3p, hsa-miR-548h-3p, hsa-miR-550b-3p, hsa-miR-193a-5p, hsa-miR-223-5p, hsa-miR-6790-5p, hsa-miR-8053, hsa-miR-665, hsa-miR-660-3p, hsa-miR-4768-5p, hsa-miR-23b-5p, hsa-miR-3148, hsa-miR-3610, hsa-miR-5088-3p, hsa-miR-548y, hsa-miR-1249-5p, hsa-miR-5186, hsa-miR-4485-5p, hsa-miR-511-3p, hsa-miR-6785-5p, hsa-miR-216a-5p, hsa-miR-548d-3p,
hsa-miR-4745-3p, hsa-miR-377-3p, hsa-miR-877-5p, hsa-miR-6794-3p, hsa-miR-7850-5p, hsa-miR-4797-3p, hsa-miR-26a-5p, hsa-miR-1281, hsa-miR-4284, hsa-miR-6720-5p, hsa-miR-6771-5p, hsa-miR-6761-5p, hsa-miR-3188, hsa-miR-6516-5p, hsa-miR-15b-5p, hsa-miR-1229-5p, hsa-miR-544a, hsa-miR-1587, hsa-miR-4492, hsa-miR-520d-3p, hsa-miR-142-3p, hsa-miR-377-5p, hsa-miR-6764-5p, hsa-miR-381-3p, hsa-miR-1234-3p,
hsa-miR-208b-5p, hsa-miR-3184-5p, hsa-miR-3926, hsa-miR-3934-5p, hsa-miR-4307, hsa-miR-3675-3p, hsa-miR-4770, hsa-miR-548ah-3p, hsa-miR-939-3p, hsa-miR-30a-5p, hsa-miR-524-5p, hsa-miR-204-3p, hsa-miR-6717-5p, hsa-miR-4252, hsa-miR-4312, hsa-miR-3126-5p, hsa-miR-1208, hsa-miR-7114-5p, hsa-miR-6516-3p, hsa-miR-3174, hsa-miR-7-5p, hsa-miR-520d-5p, hsa-miR-146a-5p, hsa-miR-2277-3p, hsa-miR-4640-5p,
hsa-miR-6875-5p, hsa-miR-3605-5p, hsa-miR-4779, hsa-miR-3689a-3p, hsa-miR-4659b-5p, hsa-miR-6767-3p, hsa-miR-498-5p, hsa-miR-6866-5p, hsa-miR-135b-3p, hsa-miR-8055, hsa-miR-653-3p, hsa-miR-5688, hsa-miR-499b-5p, hsa-miR-181d-3p, hsa-miR-216a-3p, hsa-miR-889-5p, hsa-miR-10b-5p, hsa-miR-93-5p, hsa-miR-7157-3p, hsa-miR-4420, hsa-miR-6782-5p, hsa-miR-302d-3p, hsa-miR-1266-3p, hsa-miR-410-3p, hsa-miR-3121-3p,
hsa-miR-548l, hsa-miR-4681, hsa-miR-4796-3p, hsa-miR-4639-3p, hsa-miR-6849-3p, hsa-let-7a-5p, hsa-miR-339-5p, hsa-miR-3612, hsa-miR-181c-5p, hsa-miR-3620-5p, hsa-miR-548ap-5p, hsa-miR-6894-5p, hsa-miR-4688, hsa-miR-548c-3p, hsa-miR-3910, hsa-miR-203b-3p, hsa-miR-1250-3p, hsa-miR-3130-3p, hsa-miR-5047, hsa-miR-106a-5p, hsa-miR-4728-5p, hsa-miR-4635, hsa-miR-4660, hsa-miR-3672, hsa-miR-1264,
hsa-miR-744-5p, hsa-miR-548a-5p, hsa-miR-519a-3p, hsa-miR-7851-3p, hsa-miR-3659, hsa-miR-5589-5p, hsa-miR-143-3p, hsa-miR-1284, hsa-miR-199a-5p, hsa-miR-6780b-5p, hsa-miR-4731-5p, hsa-miR-5590-3p, hsa-miR-302b-3p, hsa-miR-20b-5p, hsa-miR-19b-3p, hsa-miR-484, hsa-miR-4279, hsa-miR-7153-3p, hsa-miR-483-5p, hsa-miR-455-3p, hsa-miR-208a-5p, hsa-miR-155-5p, hsa-miR-153-3p, hsa-miR-551b-5p, hsa-miR-548ad-5p,
hsa-miR-548az-3p, hsa-miR-5011-5p, hsa-miR-122b-5p, hsa-miR-1276, hsa-miR-3945, hsa-miR-4748, hsa-miR-4741, hsa-miR-1224-3p, hsa-miR-519d-3p, hsa-miR-4721, hsa-miR-4717-5p, hsa-miR-1976, hsa-miR-4756-5p, hsa-miR-2115-5p, hsa-miR-1226-3p, hsa-miR-373-3p, hsa-miR-6778-3p, hsa-miR-1184, hsa-miR-33b-3p, hsa-miR-6129, hsa-miR-25-5p, hsa-miR-5571-5p, hsa-miR-6509-3p, hsa-miR-4691-3p, hsa-miR-6127,
hsa-miR-623, hsa-miR-4435, hsa-miR-181b-2-3p, hsa-miR-637, hsa-miR-1295b-5p, hsa-miR-224-5p, hsa-miR-4270, hsa-miR-122-3p, hsa-miR-4294, hsa-miR-4701-5p, hsa-miR-1206, hsa-miR-4781-3p, hsa-miR-1343-5p, hsa-miR-302c-5p, hsa-miR-548ak, hsa-miR-340-5p, hsa-miR-383-3p, hsa-miR-342-3p, hsa-miR-512-5p, hsa-miR-128-3p, hsa-miR-6504-3p, hsa-miR-6716-5p, hsa-miR-3919, hsa-miR-125b-5p, hsa-miR-6765-3p,
hsa-miR-124-3p, hsa-miR-605-5p, hsa-miR-676-5p, hsa-miR-588, hsa-miR-3146, hsa-miR-548aj-3p, hsa-miR-766-5p, hsa-miR-4676-3p, hsa-miR-1292-3p, hsa-miR-508-5p, hsa-miR-4638-5p, hsa-miR-4464, hsa-miR-7152-5p, hsa-miR-138-1-3p, hsa-miR-7160-5p, hsa-miR-5000-5p, hsa-miR-6727-3p, hsa-miR-3175, hsa-miR-6512-3p, hsa-miR-205-5p, hsa-miR-3155b, hsa-miR-495-3p, hsa-miR-3194-5p, hsa-miR-23a-5p, hsa-miR-4537,
hsa-miR-5692a, hsa-miR-1233-5p, hsa-miR-944, hsa-miR-520g-3p, hsa-miR-548ar-5p, hsa-miR-451b, hsa-miR-323a-3p, hsa-miR-1285-3p, hsa-miR-4428, hsa-miR-3680-5p, hsa-miR-3163, hsa-miR-769-5p, hsa-miR-654-3p, hsa-miR-449b-3p, hsa-miR-200a-5p, hsa-miR-6086, hsa-miR-4266, hsa-miR-4786-5p, hsa-miR-2355-3p, hsa-miR-4301, hsa-miR-6780a-5p, hsa-miR-6754-5p, hsa-miR-627-3p, hsa-miR-4524a-3p, hsa-miR-95-5p,
hsa-miR-548ab, hsa-miR-4473, hsa-miR-4476, hsa-miR-4421, hsa-miR-509-3-5p, hsa-miR-324-3p, hsa-miR-6895-3p, hsa-miR-3664-3p, hsa-miR-7-1-3p, hsa-miR-548am-5p, hsa-miR-633, hsa-miR-2909, hsa-miR-5189-5p, hsa-miR-558, hsa-miR-1321, hsa-miR-6818-3p, hsa-miR-3663-3p, hsa-miR-300, hsa-miR-6088, hsa-miR-764, hsa-miR-199a-3p, hsa-miR-6872-3p, hsa-miR-6749-3p, hsa-miR-4441, hsa-miR-4286,
hsa-miR-548e-3p, hsa-miR-1343-3p, hsa-miR-548ac, hsa-miR-148a-5p, hsa-miR-24-3p, hsa-miR-6813-5p, hsa-miR-6832-5p, hsa-miR-3614-5p, hsa-miR-4314, hsa-miR-374b-5p, hsa-miR-4725-3p, hsa-miR-4423-5p, hsa-miR-548c-5p, hsa-miR-197-5p, hsa-miR-6083, hsa-miR-4695-5p, hsa-miR-129-5p, hsa-miR-548f-3p, hsa-miR-130b-3p, hsa-miR-1910-3p, hsa-miR-5091, hsa-miR-6799-5p, hsa-miR-4780, hsa-miR-431-5p, hsa-miR-3135b,
hsa-miR-548w, hsa-miR-6856-5p, hsa-miR-7703, hsa-miR-6743-5p, hsa-miR-6080, hsa-miR-5699-3p, hsa-miR-219a-5p, hsa-miR-4438, hsa-miR-605-3p, hsa-miR-365a-3p, hsa-miR-153-5p, hsa-miR-371b-5p, hsa-miR-7156-3p, hsa-miR-3617-5p, hsa-miR-548bb-3p, hsa-miR-4649-5p, hsa-miR-215-5p, hsa-miR-4795-5p, hsa-miR-545-3p, hsa-miR-548j-5p, hsa-miR-490-3p, hsa-miR-4656, hsa-miR-612, hsa-miR-6882-5p, hsa-miR-6124,
hsa-miR-3942-3p, hsa-miR-3158-5p, hsa-miR-502-5p, hsa-miR-302a-3p, hsa-miR-301a-3p, hsa-miR-6809-3p, hsa-miR-1207-5p, hsa-miR-19b-1-5p, hsa-miR-1538, hsa-miR-676-3p, hsa-miR-4793-3p, hsa-miR-223-3p, hsa-miR-148b-3p, hsa-miR-33a-3p, hsa-miR-6752-3p, hsa-miR-6825-5p, hsa-miR-548ae-5p, hsa-miR-222-3p, hsa-miR-7704, hsa-miR-6783-5p, hsa-miR-891a-3p, hsa-miR-4433b-3p, hsa-miR-4714-3p, hsa-miR-6797-5p, hsa-miR-148a-3p,
hsa-miR-1972, hsa-miR-4495, hsa-miR-520a-3p, hsa-miR-552-5p, hsa-miR-6833-3p, hsa-miR-302c-3p, hsa-miR-3202, hsa-miR-92a-3p, hsa-miR-29b-3p, hsa-miR-3150a-3p, hsa-miR-4776-3p, hsa-miR-1468-3p, hsa-miR-559, hsa-miR-6721-5p, hsa-miR-7845-5p, hsa-miR-644a, hsa-miR-6729-3p, hsa-miR-7-2-3p, hsa-miR-34a-3p, hsa-miR-6771-3p, hsa-miR-1307-3p, hsa-miR-661, hsa-miR-6734-3p, hsa-miR-5583-3p, hsa-miR-6722-5p,
hsa-miR-4302, hsa-miR-4727-5p, hsa-miR-940, hsa-miR-548h-5p, hsa-miR-20a-5p, hsa-miR-194-3p, hsa-miR-3152-5p, hsa-miR-8082, hsa-miR-452-5p, hsa-miR-650, hsa-miR-4446-5p, hsa-miR-548n, hsa-miR-130a-3p, hsa-miR-4454, hsa-miR-520c-3p, hsa-miR-5001-3p, hsa-miR-4700-5p, hsa-miR-545-5p, hsa-miR-5094, hsa-miR-518f-3p, hsa-miR-134-5p, hsa-miR-548p, hsa-miR-6741-3p, hsa-miR-6763-5p, hsa-miR-302f,
hsa-miR-205-3p, hsa-miR-3074-5p, hsa-miR-5590-5p, hsa-miR-4768-3p, hsa-miR-1-3p, hsa-miR-4645-3p, hsa-miR-6130, hsa-miR-4309, hsa-miR-4436b-5p, hsa-miR-603, hsa-miR-4659b-3p, hsa-miR-4668-5p, hsa-miR-1305, hsa-miR-19a-3p, hsa-miR-367-5p, hsa-miR-4271, hsa-miR-616-5p, hsa-miR-3944-5p, hsa-miR-30e-5p, hsa-miR-4803, hsa-miR-33b-5p, hsa-miR-762, hsa-miR-3691-3p, hsa-miR-6729-5p, hsa-miR-26b-5p,
hsa-miR-4530, hsa-miR-1277-5p, hsa-miR-6829-3p, hsa-miR-6864-3p, hsa-miR-1911-5p, hsa-miR-4797-5p, hsa-miR-181b-5p, hsa-miR-4257, hsa-miR-4722-5p, hsa-miR-4442, hsa-miR-6860, hsa-miR-640, hsa-miR-4498, hsa-miR-125a-3p, hsa-miR-1470, hsa-miR-181d-5p, hsa-miR-4289, hsa-miR-448, hsa-miR-299-5p, hsa-miR-4740-3p, hsa-miR-526b-3p, hsa-miR-335-5p, hsa-miR-548aq-5p, hsa-miR-3198, hsa-miR-6862-5p,
hsa-miR-329-5p, hsa-miR-548t-5p, hsa-miR-4783-5p, hsa-miR-6790-3p, hsa-miR-8485, hsa-miR-548ae-3p, hsa-miR-548i, hsa-miR-135b-5p, hsa-miR-518a-5p, hsa-miR-196a-5p, hsa-miR-3929, hsa-miR-759, hsa-miR-7107-5p, hsa-miR-548x-5p, hsa-miR-3918, hsa-miR-3179, hsa-miR-122-5p, hsa-miR-6871-5p, hsa-miR-574-5p, hsa-miR-423-5p, hsa-miR-4659a-5p, hsa-miR-3187-3p, hsa-miR-765, hsa-miR-1283, hsa-miR-548ah-5p,
hsa-miR-7151-5p, hsa-miR-6836-3p, hsa-miR-5692c, hsa-miR-7106-5p, hsa-miR-548g-5p, hsa-miR-3191-5p, hsa-let-7f-1-3p, hsa-miR-6840-3p, hsa-miR-181a-5p, hsa-miR-619-5p, hsa-miR-939-5p, hsa-miR-3976, hsa-miR-1182, hsa-miR-4684-5p, hsa-miR-4708-5p, hsa-miR-634, hsa-miR-6852-5p, hsa-miR-4671-3p, hsa-let-7b-5p, hsa-miR-6875-3p, hsa-miR-889-3p, hsa-miR-6876-5p, hsa-miR-578, hsa-miR-548f-5p, hsa-miR-4699-5p,
hsa-miR-658, hsa-miR-618, hsa-miR-8054, hsa-miR-1304-3p, hsa-miR-6784-3p, hsa-miR-6499-3p, hsa-miR-421, hsa-miR-140-3p, hsa-miR-9-5p, hsa-miR-6762-5p, hsa-miR-548b-5p, hsa-miR-4326, hsa-miR-6133, hsa-miR-132-3p, hsa-miR-373-5p, hsa-miR-369-3p, hsa-miR-3941, hsa-miR-455-5p, hsa-miR-371a-5p, hsa-miR-2392, hsa-miR-500b-3p, hsa-miR-6845-3p, hsa-miR-4478, hsa-miR-4755-3p, hsa-miR-320c,
hsa-miR-26b-3p, hsa-miR-190a-3p, hsa-miR-5694, hsa-miR-5571-3p, hsa-miR-4539, hsa-miR-5586-3p, hsa-miR-6753-5p, hsa-miR-6832-3p, hsa-miR-648, hsa-miR-6746-5p, hsa-miR-1915-3p, hsa-miR-4658, hsa-miR-30d-5p, hsa-miR-384, hsa-miR-3689c, hsa-miR-548av-5p, hsa-miR-374a-5p, hsa-miR-6766-3p, hsa-miR-3664-5p, hsa-miR-6131, hsa-miR-4432, hsa-miR-372-5p, hsa-miR-3155a, hsa-miR-19b-2-5p, hsa-miR-501-5p,
hsa-miR-376a-3p, hsa-miR-4755-5p, hsa-miR-3674, hsa-miR-2110, hsa-miR-130b-5p, hsa-miR-4529-5p, hsa-miR-4446-3p, hsa-miR-506-5p, hsa-miR-4264, hsa-miR-362-3p, hsa-miR-149-5p, hsa-miR-96-5p, hsa-miR-140-5p, hsa-miR-17-5p, hsa-miR-181b-3p, hsa-miR-1273h-5p, hsa-miR-211-5p, hsa-miR-548aq-3p, hsa-miR-766-3p, hsa-miR-506-3p, hsa-miR-4512, hsa-miR-103a-2-5p, hsa-miR-6833-5p, hsa-miR-6132, hsa-miR-1827,
hsa-miR-6889-3p, hsa-miR-5006-3p, hsa-let-7f-2-3p, hsa-miR-6077, hsa-miR-548b-3p, hsa-miR-98-3p, hsa-miR-1301-3p, hsa-miR-1913, hsa-miR-4753-3p, hsa-miR-1908-5p, hsa-miR-302e, hsa-miR-3609, hsa-miR-329-3p, hsa-miR-548aw, hsa-miR-3681-3p, hsa-miR-4666a-3p, hsa-miR-3176, hsa-miR-142-5p, hsa-miR-514b-3p, hsa-miR-8065, hsa-miR-6823-5p, hsa-miR-514a-3p, hsa-miR-548z, hsa-miR-4453, hsa-miR-1539,
hsa-miR-338-5p, hsa-miR-6760-3p, hsa-miR-548ay-5p, hsa-miR-1912-3p, hsa-miR-30b-5p, hsa-miR-6777-3p, hsa-miR-7151-3p, hsa-miR-510-5p, hsa-miR-34b-3p, hsa-miR-509-5p, hsa-miR-5692b, hsa-miR-485-5p, hsa-miR-744-3p, hsa-miR-3143, hsa-miR-5690, hsa-miR-378a-5p, hsa-miR-145-3p, hsa-miR-3190-3p, hsa-miR-519b-3p, hsa-miR-411-5p, hsa-miR-6506-5p, hsa-miR-624-5p, hsa-miR-6810-3p, hsa-miR-548as-5p, hsa-miR-548v,
hsa-miR-5589-3p, hsa-miR-4667-5p, hsa-miR-6883-5p, hsa-miR-4709-5p, hsa-miR-548x-3p
